Organism: Bos taurus
Source: Gene Ontology annotations
Aspect: molecular function
Evidence codes: IEA electronic annotation

Genes annotated directly (2):
- FAR1: enables, IEA
- FAR2: enables, IEA

GO term: alcohol-forming long-chain fatty acyl-CoA reductase (NADP+) activity
Catalysis of the reaction: a long-chain fatty acyl-CoA + 2 H+ + 2 NADPH = a long-chain primary fatty alcohol + CoA + 2 NADP+. A long-chain fatty acid has an aliphatic tail containing 13 to 22 carbons.
Identifier: GO:0102965
Parent terms: is a oxidoreductase activity, acting on the aldehyde or oxo group of donors, NAD or NADP as acceptor
